Transcription factor: ZNF454 (zinc finger protein 454)
Species: Homo sapiens
Database: ChEA3 tissue library, endocrine glands
Content: genes co-expressed with the factor in samples of this tissue

Co-expressed genes (300):
RPL21P32, TUBBP9, HMGB1P4, SHLD2P3, ZNF226, DPY30, LENG9, UTF1, RP5-837I24.5, OSCP1, OR6K1P, ENAM, HSPA8P5, TAS1R2, LRRC37A7P, RPL13AP2, RP11-321E2.2, AC091493.1, GS1-124K5.9, PRAMEF34P, AC012354.8, RP11-432M8.5, RP11-809H16.3, AP000949.1, OR2Z1,
RP11-1081L13.5, RP11-1360M22.2, RP11-207F8.1, MMP26, GARIN3P1, SLC9B1P2, KRTAP12-1, RP11-551G24.3, RP11-113D6.3, RP11-261C10.8, NOS2P1, KRT18P18, SLC9B1P1, OR2AT4, ZNF705B, OOSP2, RP11-626K17.5, RP11-776K3.1, RP11-578F21.4, NF1P12, RPL23AP21, MTATP6P15, SUN5, MTND2P29, STSP1,
OCM2, RP11-375N15.1, RP11-588D3.1, CDY6P, KRT36, RP11-1110J8.1, SLC6A6P1, LILRP2, PPP1R26P4, AC090960.1, VCY, VCY1B, RP11-639F1.2, H1-7, MBD3L2, KRT18P62, RP11-365F18.3, RP11-109E12.4, NANOS2, RPL7P61, LYPD2, CICP24, BDP1P, RPSAP9, UNC93B6,
RP11-449D8.3, RPL21P122, FOXD4L4, RP11-529A4.9, RP11-432B6.3, RP11-358N4.5, RNASEH2CP1, MTCO3P15, AC006335.2, GS1-388B5.3, RP11-107G24.3, CT45A5, AGGF1P10, PRG2, CICP17, CYCSP34, OR51B6, MMAB, PTPN2P1, Z95704.3, SLC25A31, CTC-479C5.6, THAP12P6, SNRPGP15, PKD2L1,
AGGF1P1, ARHGAP26, CHCHD2P5, RP3-389A20.5, FAM187B, RP11-332L8.1, RFESDP1, NIP7P3, FATE1, ZNF603P, NDUFAB1, RP11-492I2.1, DEFB122, NANOGP5, PLK5, NMUR2, GOLGA6L6, NCAPGP1, SETP10, TIMMDC1, RPTN, RP11-676F20.2, KRT8P15, MAGEB6, KNOP1P2,
VN1R110P, RP11-333E13.2, RP11-44N12.4, FTLP13, ANKRD19P, MTCO1P52, AC009945.4, EEF1A1P15, RP11-110J1.2, RP1-85D24.2, KRTAP5-5, ADAM20P2, GRB14, RP11-101E19.8, SH2D7, RP11-433C9.3, CSPG4P4Y, RP11-136I13.1, TTC8, LILRB1, EPS15P1, RP11-157L3.9, RP11-1396O13.2, POTEJ, ARRDC5,
FFAR1, CSPG4P3Y, RP11-566K19.9, CTD-2262B20.1, LIM2, MTND2P21, AC083873.4, PCDHB3, RPL7P7, RP11-30B1.1, FDPSP6, RPL18AP14, AP000889.1, RP11-616K22.1, BPIFA1, XXYAC-YM21GA2.1, COX7A2P1, NPM1P37, RP11-685B14.1, RPS4XP5, FTLP14, RP11-296A18.5, TMEM140, MED15P7, AQP12B,
RPL29P3, OR4A46P, AC073869.2, RP1-172I22.1, GS1-388B5.1, BLACE, RP11-569G9.7, EEF1B2P6, GAPDHP75, RPL34P18, TTC23L, RP11-404G16.2, TUBB8P8, MED15P1, CTC-428G20.1, RP4-535B20.2, GDPD1, SI, APPL2, AC018865.5, RP11-210H10__A.1, RP11-558F24.2, CALM1P1, SLC9B1P4, TPM3P1,
RP11-75A9.1, PRAMEF19, RP11-597A11.3, RP11-344N10.4, FGF9, RP11-1180F24.1, GOLGA2P9, MTATP6P3, HMGN1P38, RP11-229P13.27, BNIP3P26, RP13-638C3.6, UBOX5, CPM, AKR1B1P1, RPL23AP81, NANOGNB, RPS4XP7, RP11-474G23.1, SIRT3, RP11-863K10.4, IRGC, COX6B1P4, ST13P13, PARP4P1,
PARP16, CCL15-CCL14, MPV17, NPM1P8, ASCL3, AC004987.9, AIMP1P1, ELL2P2, FTLP1, GOLGA8G, RP1-274L7.4, AC005477.1, HOXA6, SLC51A, MSRB2, RP11-278L15.7, C3orf86P, ANXA2R, RP11-144C15.2, PRDM6, KCNK4, ALG1L14P, KRT18P63, CTD-2620I22.2, RPS3AP44,
LRG1, POU6F2, RP13-444K19.1, SVOPL, CYCSP51, HDAC8, MGARP, ASS1P7, MPHOSPH6, CEP63, PIERCE2, CNOT7P2, SV2B, OSGEPL1, EIF4A2P4, GUCA1B, RP11-420K14.6, RP11-267D19.2, SPMAP2, RP11-20O24.1, HTATIP2, RP11-552E4.3, ZNF658B, TM2D3, NDE1P2,
NCOR1P1, RPL26P19, WHR1B, RP1-181J22.1, ST13P19, SPATA1, GSTA2, RP11-439L8.2, RP11-582E3.4, PPP5D1P, NUTM2G, PPP3R2, RP11-76E16.2, GOLGA6L5P, CHRNA10, GPR20, COX20P1, RP11-12A2.1, MTATP8P2, DLX4, AL161905.1, GOLGA8S, BPIFA3, CTD-2643K12.1, RNASE7
